microRNA set: UBE3B
Species: Homo sapiens
Database: miEAA, NPInter mature

microRNAs (39):
hsa-miR-28-3p, hsa-miR-708-3p, hsa-miR-198, hsa-miR-762, hsa-miR-760, hsa-miR-146b-3p, hsa-miR-1255b-5p, hsa-miR-4259, hsa-miR-219a-1-3p, hsa-miR-3185, hsa-miR-4294, hsa-miR-526b-3p, hsa-miR-1271-5p, hsa-miR-657, hsa-miR-221-3p, hsa-miR-3162-5p, hsa-miR-124-3p, hsa-miR-106b-3p, hsa-miR-16-1-3p, hsa-miR-939-5p, hsa-miR-3192-5p, hsa-miR-324-3p, hsa-miR-15b-5p, hsa-miR-1304-5p, hsa-miR-513a-3p,
hsa-miR-3160-3p, hsa-miR-4251, hsa-miR-1182, hsa-miR-1255a, hsa-miR-3147, hsa-miR-3139, hsa-miR-658, hsa-miR-1206, hsa-miR-585-3p, hsa-miR-150-3p, hsa-miR-1299, hsa-miR-20b-3p, hsa-miR-146a-3p, hsa-miR-2277-3p
